agnathia-otocephaly complex
Drosophila melanogaster, Alliance of Genome Resources disease annotations

A physical disorder characterized by mandibular hypoplasia or agnathia, ventromedial auricular malposition (melotia) and/or auricular fusion (synotia), and microstomia with oroglossal hypoplasia or aglossia. Holoprosencephaly is the most commonly identified association, but skeletal, genitourinary and cardiovascular anomalies and situs inversus have been reported.

Identifier: DOID:0060341
Synonyms: agnathia-holoprosencephaly; agnathia-holoprosencephaly-situs inversus syndrome; AGOTC; dysgnathia complex; dysgnathia complex, agnathia-holoprosencephaly; otocephaly
Parent terms: is a physical disorder; is a holoprosencephaly; is a Jaw Abnormalities
Evidence codes: IEA electronic annotation

Associated genes (2):
- CG9876 (uncharacterized protein): implicated via orthology, IEA based on PRRX1 (Hsa)
- SIDL (Shal Interactor of Di-Leucine Motif): implicated via orthology, IEA based on Trappc10 (Mmu)
